PMC6039341 F3
Homo sapiens, Enrichr library PFOCR Pathways 2023

Study: PMC6039341
Set type: genes read from a pathway figure of a published paper
Resource: https://pfocr.wikipathways.org/

Genes (10):
- PDK1 (pyruvate dehydrogenase kinase 1)
- ZEB2 (zinc finger E-box binding homeobox 2)
- EGF (epidermal growth factor)
- GSK3B (glycogen synthase kinase 3 beta)
- ZEB1 (zinc finger E-box binding homeobox 1)
- SPARC (secreted protein acidic and cysteine rich)
- PTEN (phosphatase and tensin homolog)
- SRC (SRC proto-oncogene, non-receptor tyrosine kinase)
- PATJ (PATJ crumbs cell polarity complex component)
- CDH2 (cadherin 2)
